Disease: Bardet-Biedl syndrome 20
Species: Rattus norvegicus
Database: Rat Genome Database disease ontology annotations
Description: A Bardet-Biedl syndrome that is characterized by rod-cone dystrophy, postaxial polydactyly, truncal obesity, renal anomalies, and learning disability, as well as hypogonadism in males and genital abnormalities in females and that has material basis in homozygous mutation in the IFT172 gene on chromosome 2p23.
Identifier: DOID:0081009
Synonyms: BBS20
Parent terms: is a Bardet-Biedl syndrome
Evidence codes: ISO sequence orthology

Genes annotated directly (1):
- Ift172 (intraflagellar transport 172): ISO from OMIM; ISO from ClinVar PMID:16199547
